microRNA set: regulation of systemic arterial blood pressure by renin-angiotensin (GO:0003081)
Species: Homo sapiens
Database: miEAA, GO Annotations indirect mature

microRNAs (8):
hsa-miR-320a-3p, hsa-miR-26b-5p, hsa-miR-155-5p, hsa-miR-125b-5p, hsa-miR-124-3p, hsa-miR-335-5p, hsa-miR-34a-5p, hsa-miR-410-3p
